Organism: Homo sapiens
Source: ChEA3 tissue library, ovary
Content: genes co-expressed with the factor in samples of this tissue

Co-expressed genes (300):
WNT10B, TUBB2B, CER1, POU5F1, GET1P1, RP11-486M3.3, VAT1L, LIN28A, TUBB2A, SLC2A3, CXXC1P1, VRTN, FBLN1, EDNRB, PMEL, AGPAT1, RTP5, HES3, TCEAL7, WNT1, RP11-132A1.6, LY6L, S100A12, KRT16P2, ADAMTS7P3,
WNT8A, RP11-318G8.1, OTX2, PLEKHJ1, SCN4B, RP5-996D20.3, MTCYBP17, IQSEC3P1, UQCR11, S100A8, ZFP57, PRTG, CMTM2, KRT6C, NANOS2, COL2A1, PEBP1P3, ABHD17AP4, LGALS7B, SPSB4, TIMM13, NMNAT1P3, FAM201B, LSM7, ZIC2,
RP11-241F15.9, KRT16P3, CTD-2139B15.1, SNAI1P1, IGHEP1, GPX4, C11orf86, STRA6, EVX1, C15orf40, RP11-350O14.18, AMH, HAGHL, TGFBR3L, MEOX2, RP11-192H23.4, AC007919.19, IGHE, P2RX2, PPDPFL, SEMA3B, AC004556.1, COL9A3, CST11, ABHD17A,
PRSS38, FGFBP3, GHRH, LRRC26, ZSCAN10, SLC22A14, HR, DEFA1B, ATP5F1D, TAC3, RP11-119H12.3, FAM174C, CNTNAP2, ADAT3, BHLHA9, SLC38A9, TEX13B, DEFA3, TENT5B, RAC3, TMEM114, TMEM238, RP1-302G2.5, PROK2, OR10AA1P,
RP11-83M16.4, BHLHE23, IRX1P1, PAMR1, DOT1L, AC012314.1, AC012314.2, AC012314.3, AC012314.4, AC012314.5, AC012314.6, HES4, RP1-215K18.4, FBXO2, SELENOM, RP11-404P21.9, RP11-331F4.1, SAPCD2P4, RPL29P32, B3GAT3, UBALD1, RP11-29O6.2, GBX2, SPRR3, AC008694.3,
CYP46A4P, RFPL4AL1, RP11-2C24.5, CD320, TRIM71, RP11-536C10.14, RP11-640N20.9, AQP12A, KRT6B, LY6D, WNT6, MBD3, MCRIP2, RP13-147D17.1, PRR23A, GPR6, SALL4P6, RP11-368M16.10, GCSHP4, EPO, CSNK1G2, OR2AI1P, PRSS57, CITED4, GUK1,
BIRC7, ZNRF4, MTND5P32, CXCR2, MEX3D, RPS5, RPLP1, MLN, RFPL4A, RPLP2, ASMTL, TRAJ49, SCAND1, MRPL34, RNASEK, LRRC30, MPG, CNN2, RPS6KB2, RP11-498M14.2, MAD2L2, C12orf57, ALKBH7, COMTD1, BAG1,
GRAMD4P5, ETV2, SPDYC, GIP, SF3A2, IRGC, METTL21A, NINJ1, CHRNA9, CAPN10, PGM5P4, CTC-280C13.1, SLC25A6P4, KRT8P42, XKR8, CST13P, ART5, SCT, HMGN2P38, SIVA1, KRTAP13-4, HCAR3, SLC7A3, MC1R, ALOX5AP,
RP11-591L14.1, PITX3, HMGN2P10, MVD, NKX2-5, MATN1, HCRT, RPSAP23, RP11-723C11.2, RP11-403B2.3, OSM, PFKFB4, SOX21, RP11-690C23.4, RABGGTA, CARMIL2, DNPH1, FAM47C, SNRPCP18, ELK1P1, NR6A1, KRT6A, SCNN1D, NPDC1, DHRS9,
RPS12P21, TSPAN32, PRR21, PPP1R35, RNF126, CFD, NES, RP3-477M7.5, LY96, TRMT1, SLC25A6, GLIPR1L1, ABHD17AP8, EXOC3L1, CD276, CKB, LMF2, RP11-34P13.15, ZFPM1, PCOLCE, RP11-366M4.19, MCHR1, NPIPB11, MIF, AC139712.2,
ZCCHC13, REXO1, PAFAH1B3, DRD4, KLF16, ADM, BUD31, RP5-965K10.3, RPL13A, NKX1-2, SDR16C5, BBLN, CERS1, GAL, PRDX5, PMF1, TNP2, DRAXIN, FAM229A, MNDA, DYNC2I2, PCSK1N, VKORC1, PKDCC, NDUFB7,
BSG, NPBWR2, RPS19BP1, LAGE3, TRAPPC13P1, TMEM161A, WBP1, TREM1, RPL6P5, RP11-184C23.4, APRT, LSM3P2, KRT16P6, COPS9, S1PR3, A3GALT2, FTH1P14, GFRA4, CASTOR1, RP4-800M22.2, NKAIN4, CSNK1G2P1, AQP12B, OXCT2, RP11-69M1.1

Transcription factor: CDX1 (caudal type homeobox 1)
